Organism: Homo sapiens
Source: Enrichr library GO Biological Process 2026
Set type: genes annotated to a Gene Ontology biological process
Resource: http://www.geneontology.org/

Genes (25):
- DHRS7C (dehydrogenase/reductase 7C)
- HNF1A (HNF1 homeobox A)
- PDZK1IP1 (PDZK1 interacting protein 1)
- PPARD (peroxisome proliferator activated receptor delta)
- PPBP (pro-platelet basic protein)
- RAB4B (RAB4B, member RAS oncogene family)
- SLC2A1 (solute carrier family 2 member 1)
- SLC2A10 (solute carrier family 2 member 10)
- SLC2A11 (solute carrier family 2 member 11)
- SLC2A12 (solute carrier family 2 member 12)
- SLC2A14 (solute carrier family 2 member 14)
- SLC2A2 (solute carrier family 2 member 2)
- SLC2A3 (solute carrier family 2 member 3)
- SLC2A4 (solute carrier family 2 member 4)
- SLC2A5 (solute carrier family 2 member 5)
- SLC2A6 (solute carrier family 2 member 6)
- SLC2A7 (solute carrier family 2 member 7)
- SLC2A8 (solute carrier family 2 member 8)
- SLC2A9 (solute carrier family 2 member 9)
- SLC45A1 (solute carrier family 45 member 1)
- SLC5A1 (solute carrier family 5 member 1)
- SLC5A2 (solute carrier family 5 member 2)
- SLC5A3 (solute carrier family 5 member 3)
- SLC5A4 (solute carrier family 5 member 4)
- SLC60A2 (solute carrier family 60 member 2)

Set: D-glucose Transmembrane Transport (GO:1904659)
